Organism: Schizosaccharomyces pombe
Source: PomBase single-locus phenotype annotations (part 3 of 3)

Genes whose perturbation gives this phenotype, continued:
- sod1: sod1delta (deletion, cell growth assay) PMID:37787768
- sod2: sod2delta (deletion, cell growth assay) PMID:37787768
- sol1: sol1delta (deletion, cell growth assay) PMID:37787768
- spc34: spc34delta (deletion, cell growth assay) PMID:37787768
- spe1: spe1delta (deletion, cell growth assay) PMID:37787768
- spe2: spe2delta (deletion, cell growth assay) PMID:37787768
- spn5: spn5delta (deletion, cell growth assay) PMID:37787768
- SPNCRNA.7507: SPNCRNA.7507delta (deletion, cell growth assay) PMID:34984977
- spo15: spo15delta (deletion, cell growth assay) PMID:37787768
- spo2: spo2delta (deletion, cell growth assay) PMID:37787768
- spo3: spo3delta (deletion, cell growth assay) PMID:37787768
- spo6: spo6delta (deletion, cell growth assay) PMID:37787768
- SPOM_SPAC1002.20: SPAC1002.20delta (deletion, cell growth assay) PMID:37787768
- SPOM_SPAC1039.08: soa1delta (deletion, cell growth assay) PMID:37787768
- SPOM_SPAC10F6.15: SPAC10F6.15delta (deletion, cell growth assay) PMID:37787768
- SPOM_SPAC10F6.17C: ptc5delta (deletion, cell growth assay) PMID:37787768
- SPOM_SPAC11D3.04C: SPAC11D3.04cdelta (deletion, cell growth assay) PMID:37787768
- SPOM_SPAC11D3.09: agm1delta (deletion, cell growth assay) PMID:37787768
- SPOM_SPAC11D3.15: oxp1delta (deletion, cell growth assay) PMID:37787768
- SPOM_SPAC1296.01C: SPAC1296.01cdelta (deletion, cell growth assay) PMID:37787768
- SPOM_SPAC12B10.01C: hul6delta (deletion, cell growth assay) PMID:37787768
- SPOM_SPAC1399.06: SPAC1399.06delta (deletion, cell growth assay) PMID:37787768
- SPOM_SPAC13C5.04: SPAC13C5.04delta (deletion, cell growth assay) PMID:37787768
- SPOM_SPAC1687.07: SPAC1687.07delta (deletion, cell growth assay) PMID:37787768
- SPOM_SPAC1687.17C: SPAC1687.17cdelta (deletion, cell growth assay) PMID:37787768
- SPOM_SPAC1786.04: SPAC1786.04delta (deletion, cell growth assay) PMID:37787768
- SPOM_SPAC17A2.11: SPAC17A2.11delta (deletion, cell growth assay) PMID:37787768
- SPOM_SPAC17A5.19: SPAC17A5.19delta (deletion, cell growth assay) PMID:37787768
- SPOM_SPAC1834.13: SPAC1834.13delta (deletion, cell growth assay) PMID:37787768
- SPOM_SPAC186.02C: SPAC186.02cdelta (deletion, cell growth assay) PMID:37787768
- SPOM_SPAC186.03: SPAC186.03delta (deletion, cell growth assay) PMID:37787768
- SPOM_SPAC18B11.09C: SPAC18B11.09cdelta (deletion, cell growth assay) PMID:37787768
- SPOM_SPAC18B11.11: SPAC18B11.11delta (deletion, cell growth assay) PMID:37787768
- SPOM_SPAC18G6.13: eas1delta (deletion, cell growth assay) PMID:37787768
- SPOM_SPAC1B3.08: SPAC1B3.08delta (deletion, cell growth assay) PMID:37787768
- SPOM_SPAC1F12.04C: SPAC1F12.04cdelta (deletion, cell growth assay) PMID:37787768
- SPOM_SPAC1F7.11C: SPAC1F7.11cdelta (deletion, cell growth assay) PMID:37787768
- SPOM_SPAC1F8.08: SPAC1F8.08delta (deletion, cell growth assay) PMID:37787768
- SPOM_SPAC222.13C: SPAC222.13cdelta (deletion, cell growth assay) PMID:37787768
- SPOM_SPAC22F8.03C: SPAC22F8.03cdelta (deletion, cell growth assay) PMID:37787768
- SPOM_SPAC22G7.03: SPAC22G7.03delta (deletion, cell growth assay) PMID:37787768
- SPOM_SPAC22H10.08: SPAC22H10.08delta (deletion, cell growth assay) PMID:37787768
- SPOM_SPAC23G3.05C: rax1delta (deletion, cell growth assay) PMID:37787768
- SPOM_SPAC23H3.11C: max1delta (deletion, cell growth assay) PMID:37787768
- SPOM_SPAC25B8.09: SPAC25B8.09delta (deletion, cell growth assay) PMID:37787768
- SPOM_SPAC26A3.11: SPAC26A3.11delta (deletion, cell growth assay) PMID:37787768
- SPOM_SPAC26F1.08C: SPAC26F1.08cdelta (deletion, cell growth assay) PMID:37787768
- SPOM_SPAC27D7.11C: SPAC27D7.11cdelta (deletion, cell growth assay) PMID:37787768
- SPOM_SPAC27E2.03C: ola1delta (deletion, cell growth assay) PMID:37787768
- SPOM_SPAC29B12.13: SPAC29B12.13delta (deletion, cell growth assay) PMID:37787768
- SPOM_SPAC2F3.07C: SPAC2F3.07cdelta (deletion, cell growth assay) PMID:37787768
- SPOM_SPAC2G11.09 (Ca(2+) transporter): SPAC2G11.09delta (deletion, cell growth assay) PMID:37787768
- SPOM_SPAC2H10.01: SPAC2H10.01delta (deletion, cell growth assay) PMID:37787768
- SPOM_SPAC32A11.02C: SPAC32A11.02cdelta (deletion, cell growth assay) PMID:37787768
- SPOM_SPAC3C7.04: SPAC3C7.04delta (deletion, cell growth assay) PMID:37787768
- SPOM_SPAC3H1.06C: SPAC3H1.06cdelta (deletion, cell growth assay) PMID:37787768
- SPOM_SPAC4A8.02C: SPAC4A8.02cdelta (deletion, cell growth assay) PMID:37787768
- SPOM_SPAC4C5.03: SPAC4C5.03delta (deletion, cell growth assay) PMID:37787768
- SPOM_SPAC4F10.16C: SPAC4F10.16cdelta (deletion, cell growth assay) PMID:37787768
- SPOM_SPAC4H3.17: SPAC4H3.17delta (deletion, cell growth assay) PMID:37787768
- SPOM_SPAC521.03: SPAC521.03delta (deletion, cell growth assay) PMID:37787768
- SPOM_SPAC56E4.03: SPAC56E4.03delta (deletion, cell growth assay) PMID:37787768
- SPOM_SPAC607.02C: SPAC607.02cdelta (deletion, cell growth assay) PMID:37787768
- SPOM_SPAC607.06C: SPAC607.06cdelta (deletion, cell growth assay) PMID:37787768
- SPOM_SPAC644.13C: yip4delta (deletion, cell growth assay) PMID:37787768
- SPOM_SPAC664.13: SPAC664.13delta (deletion, cell growth assay) PMID:37787768
- SPOM_SPAC683.02C: SPAC683.02cdelta (deletion, cell growth assay) PMID:37787768
- SPOM_SPAC683.03: SPAC683.03delta (deletion, cell growth assay) PMID:37787768
- SPOM_SPAC694.02: SPAC694.02delta (deletion, cell growth assay) PMID:37787768
- SPOM_SPAC694.04C: myg1delta (deletion, cell growth assay) PMID:37787768
- SPOM_SPAC6B12.14C: SPAC6B12.14cdelta (deletion, cell growth assay) PMID:37787768
- SPOM_SPAC6C3.03C: SPAC6C3.03cdelta (deletion, cell growth assay) PMID:37787768
- SPOM_SPAC7D4.08: SPAC7D4.08delta (deletion, cell growth assay) PMID:37787768
- SPOM_SPAC7D4.13C: SPAC7D4.13cdelta (deletion, cell growth assay) PMID:37787768
- SPOM_SPAC824.03C: SPAC824.03cdelta (deletion, cell growth assay) PMID:37787768
- SPOM_SPAC824.09C: age1delta (deletion, cell growth assay) PMID:37787768
- SPOM_SPAC8F11.08C: SPAC8F11.08cdelta (deletion, cell growth assay) PMID:37787768
- SPOM_SPAC9.08C: SPAC9.08cdelta (deletion, cell growth assay) PMID:37787768
- SPOM_SPAC922.04: SPAC922.04delta (deletion, cell growth assay) PMID:37787768
- SPOM_SPAC922.05C (transporter): SPAC922.05cdelta (deletion, cell growth assay) PMID:37787768
- SPOM_SPACUNK4.09: SPACUNK4.09delta (deletion, cell growth assay) PMID:37787768
- SPOM_SPAP32A8.02: SPAP32A8.02delta (deletion, cell growth assay) PMID:37787768
- SPOM_SPAP8A3.07C: aro3delta (deletion, cell growth assay) PMID:37787768
- SPOM_SPAPB1A10.07C: SPAPB1A10.07cdelta (deletion, cell growth assay) PMID:37787768
- SPOM_SPAPB8E5.08: SPAPB8E5.08delta (deletion, cell growth assay) PMID:37787768
- SPOM_SPBC146.02: SPBC146.02delta (deletion, cell growth assay) PMID:37787768
- SPOM_SPBC1539.02: SPBC1539.02delta (deletion, cell growth assay) PMID:37787768
- SPOM_SPBC15C4.04C: SPBC15C4.04cdelta (deletion, cell growth assay) PMID:37787768
- SPOM_SPBC1683.12: SPBC1683.12delta (deletion, cell growth assay) PMID:37787768
- SPOM_SPBC1685.04: SPBC1685.04delta (deletion, cell growth assay) PMID:37787768
- SPOM_SPBC16E9.20: SPBC16E9.20delta (deletion, cell growth assay) PMID:37787768
- SPOM_SPBC16G5.06: SPBC16G5.06delta (deletion, cell growth assay) PMID:37787768
- SPOM_SPBC16H5.08C: SPBC16H5.08cdelta (deletion, cell growth assay) PMID:37787768
- SPOM_SPBC16H5.12C: SPBC16H5.12cdelta (deletion, cell growth assay) PMID:37787768
- SPOM_SPBC1778.07: SPBC1778.07delta (deletion, cell growth assay) PMID:37787768
- SPOM_SPBC17A3.06: SPBC17A3.06delta (deletion, cell growth assay) PMID:37787768
- SPOM_SPBC17A3.08: SPBC17A3.08delta (deletion, cell growth assay) PMID:37787768
- SPOM_SPBC1921.04C: SPBC1921.04cdelta (deletion, cell growth assay) PMID:37787768
- SPOM_SPBC20F10.03: SPBC20F10.03delta (deletion, cell growth assay) PMID:37787768
- SPOM_SPBC21B10.15: SPBC21B10.15delta (deletion, cell growth assay) PMID:37787768
- SPOM_SPBC21H7.03C: SPBC21H7.03cdelta (deletion, cell growth assay) PMID:37787768
- SPOM_SPBC23G7.14: SPBC23G7.14delta (deletion, cell growth assay) PMID:37787768
- SPOM_SPBC25B2.03: SPBC25B2.03delta (deletion, cell growth assay) PMID:37787768
- SPOM_SPBC27B12.07: SPBC27B12.07delta (deletion, cell growth assay) PMID:37787768
- SPOM_SPBC2G5.01: SPBC2G5.01delta (deletion, cell growth assay) PMID:37787768
- SPOM_SPBC30D10.05C: nre1delta (deletion, cell growth assay) PMID:37787768
- SPOM_SPBC32H8.01C: vfa1delta (deletion, cell growth assay) PMID:37787768
- SPOM_SPBC337.11: SPBC337.11delta (deletion, cell growth assay) PMID:37787768
- SPOM_SPBC4B4.12C: SPBC4B4.12cdelta (deletion, cell growth assay) PMID:37787768
- SPOM_SPBC557.02C: SPBC557.02cdelta (deletion, cell growth assay) PMID:37787768
- SPOM_SPBC577.03C: nat9delta (deletion, cell growth assay) PMID:37787768
- SPOM_SPBC651.04: SPBC651.04delta (deletion, cell growth assay) PMID:37787768
- SPOM_SPBC651.07: SPBC651.07delta (deletion, cell growth assay) PMID:37787768
- SPOM_SPBC776.06C: SPBC776.06cdelta (deletion, cell growth assay) PMID:37787768
- SPOM_SPBC800.12C: SPBC800.12cdelta (deletion, cell growth assay) PMID:37787768
- SPOM_SPBC887.08: SPBC887.08delta (deletion, cell growth assay) PMID:37787768
- SPOM_SPBC8D2.18C: sah1delta (deletion, cell growth assay) PMID:37787768
- SPOM_SPBC8E4.05C: SPBC8E4.05cdelta (deletion, cell growth assay) PMID:37787768
- SPOM_SPBC9B6.11C: SPBC9B6.11cdelta (deletion, cell growth assay) PMID:37787768
- SPOM_SPBCPT2R1.03: SPBCPT2R1.03delta (deletion, cell growth assay) PMID:37787768
- SPOM_SPBP23A10.11C: SPBP23A10.11cdelta (deletion, cell growth assay) PMID:37787768
- SPOM_SPBP23A10.17: SPBP23A10.17delta (deletion, cell growth assay) PMID:37787768
- SPOM_SPBP4H10.07: SPBP4H10.07delta (deletion, cell growth assay) PMID:37787768
- SPOM_SPBP4H10.16C: SPBP4H10.16cdelta (deletion, cell growth assay) PMID:37787768
- SPOM_SPBP4H10.18C: SPBP4H10.18cdelta (deletion, cell growth assay) PMID:37787768
- SPOM_SPBP8B7.31: SPBP8B7.31delta (deletion, cell growth assay) PMID:37787768
- SPOM_SPBPB10D8.05C: ssu2delta (deletion, cell growth assay) PMID:37787768
- SPOM_SPBPB2B2.05: SPBPB2B2.05delta (deletion, cell growth assay) PMID:37787768
- SPOM_SPBPB2B2.14C: SPBPB2B2.14cdelta (deletion, cell growth assay) PMID:37787768
- SPOM_SPBPB7E8.01: SPBPB7E8.01delta (deletion, cell growth assay) PMID:37787768
- SPOM_SPBPB8B6.05C: SPBPB8B6.05cdelta (deletion, cell growth assay) PMID:37787768
- SPOM_SPCC1020.13C: SPCC1020.13cdelta (deletion, cell growth assay) PMID:37787768
- SPOM_SPCC1235.18: SPCC1235.18delta (deletion, cell growth assay) PMID:37787768
- SPOM_SPCC126.11C: SPCC126.11cdelta (deletion, cell growth assay) PMID:37787768
- SPOM_SPCC126.12: SPCC126.12delta (deletion, cell growth assay) PMID:37787768
- SPOM_SPCC13B11.03C: SPCC13B11.03cdelta (deletion, cell growth assay) PMID:37787768
- SPOM_SPCC1450.12: SPCC1450.12delta (deletion, cell growth assay) PMID:37787768
- SPOM_SPCC1494.08C: SPCC1494.08cdelta (deletion, cell growth assay) PMID:37787768
- SPOM_SPCC1620.12C: SPCC1620.12cdelta (deletion, cell growth assay) PMID:37787768
- SPOM_SPCC1672.11C: SPCC1672.11cdelta (deletion, cell growth assay) PMID:37787768
- SPOM_SPCC16A11.03C: SPCC16A11.03cdelta (deletion, cell growth assay) PMID:37787768
- SPOM_SPCC16A11.15C: SPCC16A11.15cdelta (deletion, cell growth assay) PMID:37787768
- SPOM_SPCC1739.01: SPCC1739.01delta (deletion, cell growth assay) PMID:37787768
- SPOM_SPCC18.17C: hsm3delta (deletion, cell growth assay) PMID:37787768
- SPOM_SPCC191.10 (uncharacterized protein): SPCC191.10delta (deletion, cell growth assay) PMID:37787768
- SPOM_SPCC1919.07: SPCC1919.07delta (deletion, cell growth assay) PMID:37787768
- SPOM_SPCC24B10.03: SPCC24B10.03delta (deletion, cell growth assay) PMID:37787768
- SPOM_SPCC297.06C (uncharacterized protein): SPCC297.06cdelta (deletion, cell growth assay) PMID:37787768
- SPOM_SPCC320.06 (uncharacterized protein): SPCC320.06delta (deletion, cell growth assay) PMID:37787768
- SPOM_SPCC330.07C: SPCC330.07cdelta (deletion, cell growth assay) PMID:37787768
- SPOM_SPCC417.09C: sdr1delta (deletion, cell growth assay) PMID:37787768
- SPOM_SPCC417.11C: SPCC417.11cdelta (deletion, cell growth assay) PMID:37787768
- SPOM_SPCC417.16: SPCC417.16delta (deletion, cell growth assay) PMID:37787768
- SPOM_SPCC4B3.13: SPCC4B3.13delta (deletion, cell growth assay) PMID:37787768
- SPOM_SPCC4F11.03C: SPCC4F11.03cdelta (deletion, cell growth assay) PMID:37787768
- SPOM_SPCC4G3.12C: SPCC4G3.12cdelta (deletion, cell growth assay) PMID:37787768
- SPOM_SPCC550.08: SPCC550.08delta (deletion, cell growth assay) PMID:37787768
- SPOM_SPCC594.04C: SPCC594.04cdelta (deletion, cell growth assay) PMID:37787768
- SPOM_SPCC613.01: SPCC613.01delta (deletion, cell growth assay) PMID:37787768
- SPOM_SPCC622.01C (uncharacterized protein): SPCC622.01cdelta (deletion, cell growth assay) PMID:37787768
- SPOM_SPCC63.13: SPCC63.13delta (deletion, cell growth assay) PMID:37787768
- SPOM_SPCC663.18: SPCC663.18delta (deletion, cell growth assay) PMID:37787768
- SPOM_SPCC70.10: SPCC70.10delta (deletion, cell growth assay) PMID:37787768
- SPOM_SPCC757.04: SPCC757.04delta (deletion, cell growth assay) PMID:37787768
- SPOM_SPCC757.05C: dug2delta (deletion, cell growth assay) PMID:37787768
- SPOM_SPCC825.01: SPCC825.01delta (deletion, cell growth assay) PMID:37787768
- SPOM_SPCPB16A4.06C: SPCPB16A4.06cdelta (deletion, cell growth assay) PMID:37787768
- spt2: spt2delta (deletion, cell growth assay) PMID:37787768
- sre1: sre1delta (deletion, cell growth assay) PMID:37787768
- srm1: srm1delta (deletion, cell growth assay) PMID:37787768
- sro1: sro1delta (deletion, cell growth assay) PMID:37787768
- srs2: srs2delta (deletion, cell growth assay) PMID:37787768
- ssb3: ssb3delta (deletion, cell growth assay) PMID:37787768
- ssd2: ssd2delta (deletion, cell growth assay) PMID:37787768
- ssm4: ssm4delta (deletion, cell growth assay) PMID:37787768
- ssp2: ssp2delta (deletion, cell growth assay) PMID:37787768
- sst1: sst1delta (deletion, cell growth assay) PMID:37787768
- sst6: sst6delta (deletion, cell growth assay) PMID:37787768
- ssu72: ssu72delta (deletion, cell growth assay) PMID:37787768
- stc1 (CLRC complex-Argonaute linker protein Stc1): stc1delta (deletion, cell growth assay) PMID:37787768
- stp1: stp1delta (deletion, cell growth assay) PMID:37787768
- str3: str3delta (deletion, cell growth assay) PMID:37787768
- sul2: sul2delta (deletion, cell growth assay) PMID:37787768
- sus1: sus1delta (deletion, cell growth assay) PMID:37787768
- svf2: svf2delta (deletion, cell growth assay) PMID:37787768
- swd3: swd3delta (deletion, cell growth assay) PMID:37787768
- swi2: swi2delta (deletion, cell growth assay) PMID:37787768
- swi3: swi3delta (deletion, cell growth assay) PMID:37787768
- sxa2: sxa2delta (deletion, cell growth assay) PMID:37787768
- syp1: syp1delta (deletion, cell growth assay) PMID:37787768
- syt22: syt22delta (deletion, cell growth assay) PMID:37787768
- tac1 (cytochrome C oxidase subunit I translational activator): tac1delta (deletion, cell growth assay) PMID:37787768
- tal1: tal1delta (deletion, cell growth assay) PMID:37787768
- tam12 (protein tam12): tam12delta (deletion, cell growth assay) PMID:37787768
- tam5: tam5delta (deletion, cell growth assay) PMID:37787768
- tan1: tan1delta (deletion, cell growth assay) PMID:37787768
- tas3: tas3delta (deletion, cell growth assay) PMID:37787768
- tea1: tea1delta (deletion, cell growth assay) PMID:37787768
- tea2: tea2delta (deletion, cell growth assay) PMID:37787768
- tea4: tea4delta (deletion, cell growth assay) PMID:37787768
- tea5: tea5delta (deletion, cell growth assay) PMID:37787768
- tfs1: tfs1delta (deletion, cell growth assay) PMID:37787768
- tgs1 (RNA methyltransferase Tgs1): tgs1delta (deletion, cell growth assay) PMID:37787768
- thi1: thi1delta (deletion, cell growth assay) PMID:37787768
- thi2: thi2delta (deletion, cell growth assay) PMID:37787768
- tht1: tht1delta (deletion, cell growth assay) PMID:37787768
- tif51: tif51delta (deletion, cell growth assay) PMID:37787768
- tim11: tim11delta (deletion, cell growth assay) PMID:37787768
- tim13: tim13delta (deletion, cell growth assay) PMID:37787768
- tip1: tip1delta (deletion, cell growth assay) PMID:37787768
- tls1: tls1delta (deletion, cell growth assay) PMID:37787768
- tma20: tma20delta (deletion, cell growth assay) PMID:37787768
- tma22: tma22delta (deletion, cell growth assay) PMID:37787768
- tma23: tma23delta (deletion, cell growth assay) PMID:37787768; tma23delta (deletion, cell growth assay) PMID:25375137
- tms1: tms1delta (deletion, cell growth assay) PMID:37787768
- tom6: tom6delta (deletion, cell growth assay) PMID:37787768
- tom70 (TOM complex subunit Tom70): tom70delta (deletion, cell growth assay) PMID:37787768
- top1: top1delta (deletion, cell growth assay) PMID:37787768
- tpp1: tpp1delta (deletion, cell growth assay) PMID:37787768
- tps2: tps2delta (deletion, cell growth assay) PMID:37787768
- trm10 (tRNA m(1)G methyltransferase Trm10): trm10delta (deletion, cell growth assay) PMID:37787768
- trm6: trm6delta (deletion, cell growth assay) PMID:37787768
- trm61: trm61delta (deletion, cell growth assay) PMID:37787768
- trm8 (tRNA (guanine-N7-)-methyltransferase catalytic subunit Trm8): trm8delta (deletion, cell growth assay) PMID:37787768
- trm82: trm82delta (deletion, cell growth assay) PMID:37787768
- trp1322 (TRP-like ion channel protein): trp1322delta (deletion, cell growth assay) PMID:37787768
- trx2: trx2delta (deletion, cell growth assay) PMID:37787768
- tsc1: tsc1delta (deletion, cell growth assay) PMID:37787768
- tsc2 (Rheb GAP, tuberin Tsc2): tsc2delta (deletion, cell growth assay) PMID:37787768
- tsf1: tsf1delta (deletion, cell growth assay) PMID:37787768
- tsn1: tsn1delta (deletion, cell growth assay) PMID:37787768
- tsr401: tsr401delta (deletion, cell growth assay) PMID:37787768
- tts1: tts1delta (deletion, cell growth assay) PMID:37787768
- tup11: tup11delta (deletion, cell growth assay) PMID:37787768; tup11delta (deletion, cell growth assay) PMID:12221110
- tup12: tup12delta (deletion, cell growth assay) PMID:37787768; tup12delta (deletion, cell growth assay) PMID:12221110
- tvp23: tvp23delta (deletion, cell growth assay) PMID:37787768
- tyw3: tyw3delta (deletion, cell growth assay) PMID:37787768
- ubc13: ubc13delta (deletion, cell growth assay) PMID:37787768
- ubi1: ubi1delta (deletion, cell growth assay) PMID:37787768
- ubi2: ubi2delta (deletion, cell growth assay) PMID:37787768
- ubi5: ubi5delta (deletion, cell growth assay) PMID:37787768
- ubp14: ubp14delta (deletion, cell growth assay) PMID:37787768
- ubp16: ubp16delta (deletion, cell growth assay) PMID:37787768
- ubp2: ubp2delta (deletion, cell growth assay) PMID:37787768
- ubp5: ubp5delta (deletion, cell growth assay) PMID:37787768
- ubp6: ubp6delta (deletion, cell growth assay) PMID:37787768
- ubp8: ubp8delta (deletion, cell growth assay) PMID:37787768
- ubr11: ubr11delta (deletion, cell growth assay) PMID:37787768
- ubx2: ubx2delta (deletion, cell growth assay) PMID:37787768
- ubx4: ubx4delta (deletion, cell growth assay) PMID:37787768
- uch2: uch2delta (deletion, cell growth assay) PMID:37787768
- ucp12: ucp12delta (deletion, cell growth assay) PMID:37787768
- ucp6: ucp6delta (deletion, cell growth assay) PMID:37787768
- ucp8: ucp8delta (deletion, cell growth assay) PMID:37787768
- upf1: upf1delta (deletion, cell growth assay) PMID:37787768
- upf2 (nonsense-mediated decay protein Upf2): upf2delta (deletion, cell growth assay) PMID:37787768
- upf3: upf3delta (deletion, cell growth assay) PMID:37787768
- ure4: ure4delta (deletion, cell growth assay) PMID:37787768
- urg1: urg1delta (deletion, cell growth assay) PMID:37787768
- urg3: urg3delta (deletion, cell growth assay) PMID:37787768
- uro1: uro1delta (deletion, cell growth assay) PMID:37787768
- usp102 (U1 snRNP-associated protein Usp102): usp102delta (deletion, cell growth assay) PMID:37787768
- utp16: utp16delta (deletion, cell growth assay) PMID:37787768
- uvi15: uvi15delta (deletion, cell growth assay) PMID:37787768
- vid27: vid27delta (deletion, cell growth assay) PMID:37787768
- vms1: vms1delta (deletion, cell growth assay) PMID:37787768
- vps24: vps24delta (deletion, cell growth assay) PMID:37787768
- vps28: vps28delta (deletion, cell growth assay) PMID:37787768
- vps55: vps55delta (deletion, cell growth assay) PMID:37787768
- vps68: vps68delta (deletion, cell growth assay) PMID:37787768
- vrp1 (verprolin): vrp1delta (deletion, cell growth assay) PMID:37787768
- vsb1: vsb1delta (deletion, cell growth assay) PMID:37787768
- vta1: vta1delta (deletion, cell growth assay) PMID:37787768
- vtc2: vtc2delta (deletion, cell growth assay) PMID:37787768
- wdr44: wdr44delta (deletion, cell growth assay) PMID:37787768
- wwm1: wwm1delta (deletion, cell growth assay) PMID:37787768
- wwm3: wwm3delta (deletion, cell growth assay) PMID:37787768
- xap5: xap5delta (deletion, cell growth assay) PMID:37787768
- xdj1: xdj1delta (deletion, cell growth assay) PMID:37787768
- yak3: yak3delta (deletion, cell growth assay) PMID:37787768
- yam8: yam8delta (deletion, cell growth assay) PMID:37787768
- yea6: yea6delta (deletion, cell growth assay) PMID:37787768
- yfh7: yfh7delta (deletion, cell growth assay) PMID:37787768
- yip5: yip5delta (deletion, cell growth assay) PMID:37787768
- ysa1: ysa1delta (deletion, cell growth assay) PMID:37787768
- ysp2: ysp2delta (deletion, cell growth assay) PMID:37787768
- yta12: yta12delta (deletion, cell growth assay) PMID:37787768
- zhf1: zhf1delta (deletion, cell growth assay) PMID:37787768; zhf1delta (deletion, cell growth assay) PMID:11886869
- zta1: zta1delta (deletion, cell growth assay) PMID:37787768

Phenotype: resistance to cadmium
An increased chemical resistance phenotype observed in the vegetative growth phase of the life cycle in which cells grow in the presence of a higher concentration of cadmium ions than normal.
Identifier: FYPO:0000763
Synonyms: resistance to cadmium during vegetative growth; resistance to cadmium ion; resistance to cadmium ions; resistant to cadmium
Parent terms: is a increased resistance to chemical during vegetative growth
